Organism: Homo sapiens
Source: Enrichr library Human Phenotype Ontology
Set type: genes associated with a phenotype
Resource: http://www.human-phenotype-ontology.org/

Genes (9):
- WNT4 (Wnt family member 4)
- PTPN11 (protein tyrosine phosphatase non-receptor type 11)
- GDF6 (growth differentiation factor 6)
- ANOS1 (anosmin 1)
- TBX1 (T-box transcription factor 1)
- HNF1B (HNF1 homeobox B)
- PROKR2 (prokineticin receptor 2)
- MBTPS2 (membrane bound transcription factor peptidase, site 2)
- SF3B4 (splicing factor 3b subunit 4)

Gene set: Unilateral renal agenesis (HP:0000122)
